Compound: PD017512
Species: Homo sapiens
Database: Probes & Drugs

Targets (9):
- CNGA2 (cyclic nucleotide gated channel subunit alpha 2): biochemical pActivity 4.81
- CNGA4 (cyclic nucleotide gated channel subunit alpha 4): biochemical pActivity 5.8
- CNGB1 (cyclic nucleotide gated channel subunit beta 1): biochemical pActivity 5.8
- PDE4A (phosphodiesterase 4A): biochemical pActivity 4.76
- PDE4B (phosphodiesterase 4B): biochemical pActivity 4.76
- PDE4C (phosphodiesterase 4C): biochemical pActivity 4.76
- PDE4D (phosphodiesterase 4D): biochemical pActivity 4.76
- RAPGEF3 (Rap guanine nucleotide exchange factor 3): biochemical pActivity 5.96
- RAPGEF4 (Rap guanine nucleotide exchange factor 4): biochemical pActivity 6.11
